# hindbrain vascular element

Organism: Mus musculus
Source: Alliance of Genome Resources curated wild-type expression
Aspect: anatomical structure

Genes expressed here (4):
- Cldn5 (claudin 5): (TS25, immunohistochemistry) PMID:40332505
- Cspg4 (chondroitin sulfate proteoglycan 4): (TS25, immunohistochemistry) PMID:40332505; (TS22, immunohistochemistry) PMID:40332505
- Pecam1 (platelet/endothelial cell adhesion molecule 1): (TS19, immunohistochemistry) PMID:40332505; (TS25, immunohistochemistry) PMID:40332505; 1 more
- F8 (coagulation factor VIII): (TS22, immunohistochemistry) PMID:40332505; (TS25, immunohistochemistry) PMID:40332505

Identifier: EMAPA:38316
Parent terms: is a brain vascular element; part of hindbrain
